# multicellular organism growth

Organism: Mus musculus
Source: Gene Ontology annotations
Aspect: biological process
Evidence codes: IDA direct assay; IEA electronic annotation; IGI genetic interaction; IMP mutant phenotype; ISO sequence orthology

The increase in size or mass of an entire multicellular organism, as opposed to cell growth.

Genes annotated directly (171):
- Aaas (achalasia, adrenocortical insufficiency, alacrimia): acts upstream of or within, IMP PMID:29362278
- Abcc1: acts upstream of or within, IGI with Mme PMID:25991605
- Abl2: acts upstream of or within, IMP PMID:9883720
- Adarb1: acts upstream of or within, IMP PMID:20826656
- Add1: acts upstream of or within, IMP PMID:18723693
- Adig: acts upstream of or within, IMP PMID:33691105
- Akp3: acts upstream of or within, IMP PMID:1682057
- Alkal1: acts upstream of or within, IGI with Alkal2 PMID:35412887
- Alkal2: acts upstream of or within, IGI with Alkal1 PMID:35412887; IMP PMID:35412887
- Ankrd11: acts upstream of or within, IMP PMID:17986521
- Apba1: acts upstream of or within, IGI with Apba2 PMID:17167098 | involved in, IEA
- Apba2: acts upstream of or within, IGI with Apba1 PMID:17167098 | involved in, IEA
- Ar: acts upstream of or within, IGI with Plekha5 PMID:19574395
- Arid5b: acts upstream of or within, IMP PMID:17143286
- Atf5: acts upstream of or within, IMP PMID:23090999
- Atm: acts upstream of or within, IMP PMID:8843194
- Atn1: acts upstream of or within, IMP PMID:19681162
- Atp1a3: acts upstream of or within, IDA PMID:26463346; IMP PMID:26463346
- Atrx: acts upstream of or within, IMP PMID:24386478
- Bloc1s6: acts upstream of or within, IMP PMID:19381131 | involved in, IMP PMID:19381131
- Brca2: involved in, ISO
- Brinp2: acts upstream of or within, IMP PMID:27826231
- Brinp3: acts upstream of or within, IMP PMID:27826231
- Ccm2: acts upstream of or within, IGI with Heg1 PMID:19151727; IMP PMID:19151727
- Cdkn1c (cyclin dependent kinase inhibitor 1C): acts upstream of or within, IMP PMID:19276117
- Cela1: acts upstream of or within, IMP PMID:17222338
- Cldn17: acts upstream of or within, IMP PMID:35681477
- Clic4: acts upstream of or within, IMP PMID:19197003
- Cntnap2: involved in, IMP PMID:26273832
- Coa5: acts upstream of or within, IMP PMID:36301669
- Col3a1: involved in, IMP PMID:17960558
- Comp: acts upstream of or within, IMP PMID:17588960; IMP PMID:22006726
- Comt: acts upstream of or within, IMP PMID:30237900
- Cox10: acts upstream of or within, IMP PMID:36301669
- Creld2: acts upstream of or within, IMP PMID:32181934
- Ctc1: acts upstream of or within, IMP PMID:22531781
- Dhcr7: acts upstream of or within, IMP PMID:15005800
- Dicer1: acts upstream of or within, IMP PMID:16682203
- Dlk1: acts upstream of or within, IMP PMID:21308776
- Dmd: acts upstream of or within, IGI with Large1 PMID:23798567
- Dnaaf3 (dynein, axonemal assembly factor 3): acts upstream of or within, IMP PMID:39289782
- Duox2: acts upstream of or within, IMP PMID:17440044
- En1: acts upstream of or within, IMP PMID:23863478
- Enpp1: involved in, IMP PMID:24770645; IMP PMID:26624227; IMP PMID:9541520
- Ep300: involved in, IMP (happens during post-embryonic stage) PMID:19822209
- Ercc1: acts upstream of or within, IMP PMID:17183314; IGI with Ercc6 PMID:22323595; IGI with Xpa PMID:22323595; IMP PMID:22323595
- Ercc2: acts upstream of or within, IMP PMID:17020410
- Ercc5: acts upstream of or within, IMP PMID:10022922
- Ercc6: acts upstream of or within, IGI with Ercc1 PMID:22323595; IGI with Xpa PMID:22323595
- Etnk2: acts upstream of or within, IMP PMID:16861741
- Ext1: acts upstream of or within, IMP PMID:23958822
- Fabp1: acts upstream of or within, IMP (occurs in adipose tissue) PMID:16123197; IMP PMID:22327204; IGI with Scp2 PMID:27940000; IMP PMID:28972119; 2 more
- Fam170a: acts upstream of or within, IMP PMID:32588889
- Fkbp8: acts upstream of or within, IGI with Smo PMID:18590716
- Flvcr1: acts upstream of or within, IMP PMID:18258918
- Fosl2: acts upstream of or within, IMP PMID:15509771; IMP PMID:17607691; IMP PMID:24464219
- G6pc1 (glucose-6-phosphatase catalytic subunit 1): acts upstream of or within, IMP PMID:8640227
- Galnt3: acts upstream of or within, IDA PMID:25107907; IMP PMID:25107907
- Garem1: acts upstream of or within, IMP PMID:36084556
- Ghrh: involved in, IEA; ISO
- Gigyf2: acts upstream of or within, IMP PMID:19744960
- Gins3: acts upstream of or within, IMP PMID:35603789
- Gmnc: acts upstream of or within, IMP PMID:26933123
- Gnas: acts upstream of or within, IMP PMID:20427744
- Gpd2: acts upstream of or within, IGI with Slc25a25 PMID:21296886
- Gpx4: acts upstream of or within, IMP PMID:24599700
- Grhl2: acts upstream of or within, IMP PMID:21377456
- Guca2b: involved in, IMP PMID:24898144
- Gusb: acts upstream of or within, IMP PMID:31974587
- H2-Q2: acts upstream of or within, IMP PMID:8283431
- Heg1: acts upstream of or within, IGI with Ccm2 PMID:19151727
- Helt: acts upstream of or within, IMP PMID:16968817
- Hesx1: acts upstream of or within, IGI with Six3 (has input Six3) PMID:18775421
- Hhex: acts upstream of or within, IMP PMID:21445260
- Hmga1: acts upstream of or within, IGI with Hmga2 PMID:24728959
- Hmga2: acts upstream of or within, IMP PMID:24728959
- Hoxa5: acts upstream of or within, IMP PMID:12815622
- Icmt: acts upstream of or within, IMP PMID:11121396; IGI with Zmpste24 PMID:23686339
- Ift80: acts upstream of or within, IMP PMID:26053317
- Igf1: acts upstream of or within, IDA PMID:12865332
- Ihh: acts upstream of or within, IMP PMID:10821773
- Kat2a: acts upstream of or within, IMP PMID:17325035
- Kdm2a: acts upstream of or within, IMP PMID:25463925
- Kdm6a (lysine (K)-specific demethylase 6A): acts upstream of or within, IMP PMID:23028370
- Klf2: acts upstream of or within, IMP PMID:15947087
- Kmt2c: acts upstream of or within, IMP PMID:17021013
- Large1: acts upstream of or within, IGI with Dmd PMID:23798567; IDA PMID:24722207; IDA PMID:25661440; IMP PMID:25661440
- Llgl2: acts upstream of or within, IMP PMID:21606200
- Mfsd8: acts upstream of or within, IDA PMID:35025759; IMP PMID:35025759
- Mir205hg: involved in, IMP PMID:30982661
- Mir34b (microRNA 34b): acts upstream of or within, IGI with Mir34c PMID:24982181; IGI with Mir449a PMID:24982181; IGI with Mir449c PMID:24982181; IGI with Mir449b PMID:24982181
- Mir34c: acts upstream of or within, IGI with Mir34b PMID:24982181; IGI with Mir449a PMID:24982181; IGI with Mir449c PMID:24982181; IGI with Mir449b PMID:24982181
- Mir449a: acts upstream of or within, IGI with Mir34b PMID:24982181; IGI with Mir34c PMID:24982181; IGI with Mir449c PMID:24982181; IGI with Mir449b PMID:24982181
- Mir449b: acts upstream of or within, IGI with Mir34b PMID:24982181; IGI with Mir34c PMID:24982181; IGI with Mir449a PMID:24982181; IGI with Mir449c PMID:24982181
- Mir449c: acts upstream of or within, IGI with Mir34b PMID:24982181; IGI with Mir34c PMID:24982181; IGI with Mir449a PMID:24982181; IGI with Mir449b PMID:24982181
- Mme: acts upstream of or within, IGI with Abcc1 PMID:25991605
- Mtor: acts upstream of or within, IMP PMID:25139234
- Ncoa3: acts upstream of or within, IMP PMID:10823921
- Ndufs6: acts upstream of or within, IMP PMID:22474353
- Nek1: acts upstream of or within, IMP PMID:10618398
- Nfix: involved in, IMP PMID:18477394
- Notch2: acts upstream of or within, IMP PMID:25446530
- Npr2: involved in, IMP PMID:15572448; IMP PMID:15722353; IMP PMID:17728275; IMP PMID:23065701; 1 more
- Odad3: acts upstream of or within, IMP PMID:31383820
- Otoa: acts upstream of or within, IMP PMID:28511701
- Palb2: acts upstream of or within, IMP PMID:23657012
- Pantr2: acts upstream of or within, IMP PMID:24381249
- Pcdh15: acts upstream of or within, IMP PMID:10978835
- Pcnt: acts upstream of or within, IMP PMID:20096683
- Pde4d: acts upstream of or within, IMP PMID:10518565
- Pikfyve: involved in, IMP PMID:25178411
- Pkdcc: acts upstream of or within, IMP PMID:21553379
- Plag1: acts upstream of or within, IMP PMID:15606491
- Plec: involved in, IMP PMID:17606998
- Plekha1: acts upstream of or within, IMP PMID:17143286
- Pmp22: acts upstream of or within, IMP PMID:16436605
- Ppp1r13l: acts upstream of or within, IMP PMID:15661756
- Prickle1: involved in, IMP PMID:23913870
- Ptpn11 (protein tyrosine phosphatase, non-receptor type 11): acts upstream of or within, IMP PMID:15520383; IMP PMID:24675817
- Rara: acts upstream of or within, IGI with Rarg PMID:19389355 | involved in, IEA
- Rarb (retinoic acid receptor, beta): acts upstream of or within, IGI with Rarg PMID:19389355 | involved in, IEA
- Rarg: acts upstream of or within, IGI with Rara PMID:19389355; IGI with Rarb PMID:19389355 | involved in, IEA
- Rasal2: involved in, IMP PMID:28580280
- Rbbp6: acts upstream of or within, IMP PMID:17470788
- Rc3h2 (ring finger and CCCH-type zinc finger domains 2): acts upstream of or within, IMP PMID:23583643
- Rmi1: acts upstream of or within, IMP PMID:20050919
- Rpl29: acts upstream of or within, IMP PMID:17195189
- Scnn1b (sodium channel, nonvoltage-gated 1 beta): acts upstream of or within, IMP PMID:28567665
- Sco1: acts upstream of or within, IMP PMID:36301669
- Scp2: acts upstream of or within, IGI with Fabp1 PMID:27940000
- Selenom: acts upstream of or within, IMP PMID:23880772
- Sik3: acts upstream of or within, IMP PMID:22318228
- Six3: acts upstream of or within, IGI with Hesx1 (has input Hesx1) PMID:18775421
- Slc12a2: acts upstream of or within, IMP PMID:12040017
- Slc12a5: acts upstream of or within, IMP PMID:15813942
- Slc1a2: acts upstream of or within, IMP PMID:9180080
- Slc25a25: acts upstream of or within, IGI with Gpd2 PMID:21296886
- Slc4a10: acts upstream of or within, IMP PMID:18165320
- Slco1a6 (solute carrier organic anion transporter family, member 1a6): acts upstream of or within, IMP PMID:20644253
- Slitrk1 (SLIT and NTRK-like family, member 1): acts upstream of or within, IMP PMID:18794888; IMP PMID:36085162
- Slitrk6: acts upstream of or within, IMP PMID:19936227; IMP PMID:21298075
- Smo: acts upstream of or within, IGI with Fkbp8 PMID:18590716; IMP PMID:18590716
- Smpd3: acts upstream of or within, IDA PMID:24585429; IMP PMID:24585429
- Sos1: acts upstream of or within, IMP PMID:9030684
- Sp2 (Sp2 transcription factor): acts upstream of or within, IMP PMID:20221402
- Sptbn2: acts upstream of or within, IMP PMID:20231455
- Stil: acts upstream of or within, IMP PMID:10385121
- Stk40: acts upstream of or within, IMP PMID:23293024
- Taf10: acts upstream of or within, IMP PMID:22323595 | involved in, IMP PMID:28893950
- Tal2: acts upstream of or within, IMP PMID:11071772
- Tarbp2: acts upstream of or within, IMP PMID:10369260
- Tbl1xr1: acts upstream of or within, IMP PMID:23499424
- Tcf7l2: acts upstream of or within, IMP PMID:23260145
- Tmed2: acts upstream of or within, IMP PMID:20178780
- Tnks2: acts upstream of or within, IMP PMID:16507985
- Tns2: acts upstream of or within, IMP PMID:10823724
- Trp53: acts upstream of or within, IGI with Xrcc2 PMID:17116431; IGI with Kat2a PMID:17325035
- Ttc8: acts upstream of or within, IMP PMID:21646512
- Unc79: acts upstream of or within, IMP PMID:20714347
- Vps13a: acts upstream of or within, IMP PMID:26921443
- Vps13b: acts upstream of or within, IMP PMID:37573958
- Wdr11: involved in, IMP PMID:29263200
- Wdr48: acts upstream of or within, IMP PMID:24001775
- Wdtc1: acts upstream of or within, IMP PMID:17767906
- Wwtr1: acts upstream of or within, IMP PMID:17636028
- Xpa: acts upstream of or within, IGI with Ercc1 PMID:22323595
- Xrcc2: acts upstream of or within, IGI with Trp53 PMID:17116431
- Zfp36l1: acts upstream of or within, IMP PMID:15226444
- Zfp950: acts upstream of or within, IMP PMID:17143286
- Zfx: acts upstream of or within, IMP PMID:9187153
- Zmpste24: acts upstream of or within, IMP PMID:11923874; IGI with Icmt PMID:23686339

Identifier: GO:0035264
Parent terms: is a multicellular organismal process; is a developmental growth
